GO term: double-strand break repair via single-strand annealing
Species: Saccharomyces cerevisiae S288C
Database: Gene Ontology annotations
Description: Repair of a DSB made between two repeated sequences oriented in the same direction occurs primarily by the single strand annealing pathway. The ends of the break are processed by a 5' to 3' exonuclease, exposing complementary single-strand regions of the direct repeats that can anneal, resulting in a deletion of the unique DNA between the direct repeats.
Identifier: GO:0045002
Parent terms: is a double-strand break repair
Child terms with annotated genes: double-strand break repair via single-strand annealing, removal of nonhomologous ends (4)
Aspect: biological process
Evidence codes: IBA biological aspect of ancestor; IEA electronic annotation; IGI genetic interaction; IMP mutant phenotype

Genes annotated directly (3):
- NEJ1 (Nej1p): involved in, IMP PMID:19571008
- RAD52 (recombinase RAD52): involved in, IGI with RAD59 PMID:11606529; IEA; IBA
- RAD59 (Rad59p): involved in, IGI with RAD52 PMID:11606529; IEA; IBA

Further genes annotated to more specific terms (4):
RAD10, RAD1, SAW1, SLX4
